Organism: Homo sapiens
Source: miEAA, miRTarBase mature

microRNAs (131):
- hsa-let-7a-5p
- hsa-miR-101-3p
- hsa-miR-106a-5p
- hsa-miR-106b-5p
- hsa-miR-1178-3p
- hsa-miR-1203
- hsa-miR-125a-3p
- hsa-miR-1267
- hsa-miR-127-5p
- hsa-miR-1286
- hsa-miR-1296-3p
- hsa-miR-143-5p
- hsa-miR-146a-5p
- hsa-miR-146b-5p
- hsa-miR-148a-3p
- hsa-miR-148b-3p
- hsa-miR-149-3p
- hsa-miR-152-3p
- hsa-miR-17-5p
- hsa-miR-185-3p
- hsa-miR-186-5p
- hsa-miR-18a-3p
- hsa-miR-1913
- hsa-miR-20a-5p
- hsa-miR-20b-5p
- hsa-miR-210-5p
- hsa-miR-2277-5p
- hsa-miR-29a-3p
- hsa-miR-29b-3p
- hsa-miR-29c-3p
- hsa-miR-3135b
- hsa-miR-3151-5p
- hsa-miR-3175
- hsa-miR-3178
- hsa-miR-3199
- hsa-miR-324-3p
- hsa-miR-328-5p
- hsa-miR-331-3p
- hsa-miR-335-5p
- hsa-miR-3620-3p
- hsa-miR-3648
- hsa-miR-3652
- hsa-miR-3663-3p
- hsa-miR-367-5p
- hsa-miR-381-5p
- hsa-miR-3934-5p
- hsa-miR-3940-3p
- hsa-miR-423-5p
- hsa-miR-4283
- hsa-miR-4292
- hsa-miR-4308
- hsa-miR-4430
- hsa-miR-4433a-3p
- hsa-miR-4447
- hsa-miR-4466
- hsa-miR-4472
- hsa-miR-4481
- hsa-miR-4489
- hsa-miR-4492
- hsa-miR-4498
- hsa-miR-4501
- hsa-miR-4505
- hsa-miR-4515
- hsa-miR-4524a-3p
- hsa-miR-4652-5p
- hsa-miR-4700-3p
- hsa-miR-4706
- hsa-miR-4711-3p
- hsa-miR-4722-5p
- hsa-miR-4728-5p
- hsa-miR-4731-5p
- hsa-miR-4737
- hsa-miR-4745-5p
- hsa-miR-4746-5p
- hsa-miR-4749-3p
- hsa-miR-4749-5p
- hsa-miR-4767
- hsa-miR-486-3p
- hsa-miR-5001-5p
- hsa-miR-505-5p
- hsa-miR-519a-3p
- hsa-miR-519b-3p
- hsa-miR-519c-3p
- hsa-miR-519d-3p
- hsa-miR-526b-3p
- hsa-miR-5787
- hsa-miR-581
- hsa-miR-589-5p
- hsa-miR-592
- hsa-miR-6090
- hsa-miR-615-5p
- hsa-miR-6499-3p
- hsa-miR-6731-5p
- hsa-miR-6746-5p
- hsa-miR-675-5p
- hsa-miR-6771-5p
- hsa-miR-6777-5p
- hsa-miR-6783-5p
- hsa-miR-6784-3p
- hsa-miR-6785-5p
- hsa-miR-6791-5p
- hsa-miR-6795-5p
- hsa-miR-6804-5p
- hsa-miR-6808-3p
- hsa-miR-6824-5p
- hsa-miR-6825-5p
- hsa-miR-6846-3p
- hsa-miR-6852-5p
- hsa-miR-6859-3p
- hsa-miR-6862-3p
- hsa-miR-6865-3p
- hsa-miR-6883-5p
- hsa-miR-6885-5p
- hsa-miR-6887-5p
- hsa-miR-6889-5p
- hsa-miR-7109-5p
- hsa-miR-7152-3p
- hsa-miR-7153-5p
- hsa-miR-762
- hsa-miR-764
- hsa-miR-767-5p
- hsa-miR-7704
- hsa-miR-7973
- hsa-miR-8052
- hsa-miR-8055
- hsa-miR-8085
- hsa-miR-873-5p
- hsa-miR-92a-2-5p
- hsa-miR-92a-3p
- hsa-miR-93-5p
- hsa-miR-941

microRNA set: KDM6B
